GO term: sulfur compound biosynthetic process
Species: Aspergillus nidulans FGSC A4
Database: Gene Ontology annotations
Description: The chemical reactions and pathways resulting in the formation of compounds that contain sulfur, such as the amino acids methionine and cysteine or the tripeptide glutathione.
Identifier: GO:0044272
Synonyms: sulfur compound anabolism; sulfur compound biosynthesis; sulfur compound formation; sulfur compound synthesis
Parent terms: is a sulfur compound metabolic process; is a biosynthetic process
Child terms with annotated genes: sulfur amino acid biosynthetic process (18); S-adenosylmethionine biosynthetic process (2); glutathione biosynthetic process (4); biotin biosynthetic process (4); coenzyme A biosynthetic process (11); penicillin biosynthetic process (15); thiamine-containing compound biosynthetic process (4); thiazole biosynthetic process (1); hydrogen sulfide biosynthetic process (4); acyl-CoA biosynthetic process (9)
Aspect: biological process
Evidence codes: IEA electronic annotation

Genes annotated directly (1):
- ANIA_05820 (cystathionine beta-synthase CYS4): involved in, IEA

Further genes annotated to more specific terms (69):
- acvA
- AN2882
- AN4914
- ANIA_01202 (protein ndxA)
- ANIA_01222 (S-adenosylmethionine synthetase sasA)
- ANIA_01446 (cystathionine gamma-lyase CYS3)
- ANIA_01694 (putative pantetheine-phosphate adenylyltransferase)
- ANIA_01767 (uncharacterized protein)
- ANIA_02042 (FAD binding domain protein)
- ANIA_02436 (ATP-citrate synthase subunit aclB)
- ANIA_02473 (DUF3431 domain-containing protein)
- ANIA_02514 (putative gamma-cysteine synthetase regulatory subunit)
- ANIA_02762 (acyl-CoA dehydrogenase)
- ANIA_03034 (protein suAprgA1)
- ANIA_03150 (glutamate--cysteine ligase)
- ANIA_04305 (putative flavoprotein)
- ANIA_04443 (5-methyltetrahydropteroyltriglutamate-homocysteine S-methyltransferase)
- ANIA_04793 (aspartate-semialdehyde dehydrogenase)
- ANIA_04830 (phosphopantothenate--cysteine ligase CAB2)
- ANIA_05162 (pyruvate dehydrogenase (acetyl-transferring) subunit E1 alpha pdhB)
- ANIA_05883 (methylenetetrahydrofolate reductase (NAD(P)H) MET13)
- ANIA_06126 (acetyl-CoA carboxylase ACC1)
- ANIA_06227 (putative aminotransferase family protein (LolT))
- ANIA_06643 (biotin synthase)
- ANIA_06645 (5-aminolevulinate synthase bioF)
- ANIA_06648 (uncharacterized protein)
- ANIA_06708 (dihydrolipoyllysine-residue acetyltransferase pdhA)
- ANIA_06775 (protein aatB)
- ANIA_07113 (putative cysteine synthase B)
- ANIA_07600 (sulfite reductase (NADPH) subunit beta)
- ANIA_07754 (DUF3431 domain-containing protein)
- ANIA_08009 (4-amino-5-hydroxymethyl-2-methylpyrimidine phosphate synthase)
- ANIA_08032 (dTDP-4-dehydrorhamnose reductase family protein)
- ANIA_08215 (methylenetetrahydrofolate reductase (NAD(P)H) MET12)
- ANIA_08443 (DUF3431 domain-containing protein)
- ANIA_09403 (pyruvate dehydrogenase (acetyl-transferring) subunit E1 beta)
- ANIA_09446 (pantothenate kinase)
- ANIA_10196 (DUF3431 domain-containing protein)
- ANIA_10215 (uncharacterized protein)
- ANIA_10284 (glutathione synthase)
- ANIA_10472 (bifunctional hydroxyethylthiazole kinase/thiamine-phosphate diphosphorylase)
- ANIA_10762 (DNA-directed DNA polymerase alpha catalytic subunit POL1)
- ANIA_11033 (DUF3431 domain-containing protein)
- ANIA_11040 (putative dephospho-CoA kinase)
- bioDA (adenosylmethionine-8-amino-7-oxononanoate aminotransferase)
- cysA
- cysB
- cysD
- cysF
- facA
- fadA
- fphA (protein fphA)
- glr1 (glutathione-disulfide reductase glrA)
- ipnA
- isa1 (Fe-binding Fe/S cluster assembly protein ISA1)
- metE
- metG (cystathionine beta-lyase STR3)
- mpkB (mitogen-activated serine/threonine-protein kinase mpkB)
- palA
- palB
- palC
- palF
- pdx1 (protein pdhX)
- penDE
- pkcA (protein kinase C pkcA)
- sA
- sC (sulfate adenylyltransferase)
- sD
- thiA (thiamine thiazole synthase thiF)
